Organism: Homo sapiens
Source: ChEA3, ARCHS4 co-expression library
Content: the 300 genes whose expression follows the factor's most closely across public RNA-seq samples

Co-expressed genes (300):
CFTRP3, CATSPER4, RHOXF1, CATSPER1, RBMXP2, TACR3, CT55, RXFP2, KLHL10, ADCY10, TEX11, MBOAT1, TAF7L, LRGUK, CDY1, PRYP4, XKRY, CDY2A, FHL5, H2BW1, TBL1YP1, XKRYP7, CCDC39, BPY2, BPY2B,
BPY2C, AKAP3, PIWIL3, SIRT4, DMRT1, TIMD4, PRYP3, PIWIL2, TLR10, IFIT1B, PTBP1P, HPRT1, PIWIL1, AIRE, GUSBP8, AURKC, DAZ4, CATSPER2, ARGFX, IL23A, SLC26A8, CCDC40, ZPBP, CATSPER3, SPATA16,
CSMD1, GUSB, DNAH7, RUNX3, IL1RAPL2, TBL1Y, COBL, DPY19L2P1, CATSPER2P1, DNAI1, SHBG, KATNBL1P5, PLSCR2, ASCL1, SOHLH1, TSEN15P3, DYDC1, GALNT5, DNAI7, CAPNS1P1, LRRC32, DNAH11, SYT6, DNAH1, TEKT2,
IL1RAPL1, CEACAM22P, HMGB1P10, RPS4Y2, HSFY1, MAGEA9B, MEI1, IFIT1, RUNX1, HSFY2, ESR2, PTBP1, PTBP2, UBE2O, NHS, LHCGR, NLGN4Y, OAZ3, NR5A1, TSSK4, ALG11, TUBD1, ZNF555, SRY, ATP6V0D2,
UTP14C, DNAH5, NLGN4X, GPM6BP3, CYP21A1P, PPID, HENMT1, EIF3KP3, GAPDHP26, AGFG1, DNAAF1, HSPA2, OFD1P12Y, LIMK2, IGSF1, KLF15, SYCP3, MYC, DDX25, LPO, IL18R1, NEK8, YWHAZ, FKBPL, ZNF563,
PPT2, ART3, HSD17B4, DNAH8, TAC3, PDHA2, CFTR, ASZ1, LDHC, TSSK2, MAEL, TMSB4Y, CCDC70, IFNG, NR0B1, NMNAT1P5, ZNF641, PTPN3, GTF2A1L, DPRXP1, RMDN2, CATSPERT, RPL23AP50, LYZL4, PICK1,
CEP350, PPP1R2B, LRAT, MRPL9, KLF17P1, SLC9B1P1, DAZ1, APOL6, OR5M14P, OR4M1, ESR1, LCA5L, IL1R2, TMEM247, PPP3R2, ERLIN2, SPAG17, VARS1, DNAI4, ZNRF4, RPL7AP38, ADAD1, AKAP4, SEC61B, MPLKIP,
RAB29, CHD2, UTY, IFNL4P1, FAM197Y9, KLC3, DPY19L2, CASP1, MS4A5, ZDHHC22, DIP2A, TMEM89, EXOSC6, SPACA1, IL33R, MTCO3P1, CYP21A2, ERICH6B, ZFY, DIABLO, TBPL1, NMTRS-TGA3-1, IGHD1-1, IGHD1-14, IGHD1-20,
IGHD1-26, IGHD1-7, IGHD1OR15-1A, IGHD1OR15-1B, IGHD2-21, IGHD4-11, IGHD4-17, IGHD4-23, IGHD4-4, IGHD4OR15-4A, IGHD4OR15-4B, IGHD5-12, IGHD5-18, IGHD5-24, IGHD5-5, IGHD5OR15-5A, IGHD5OR15-5B, IGHD6-13, IGHD6-19, IGHD6-25, IGHD6-6, IGHD7-27, IGHVIII-22-2, TRBD1, TRDD1,
TRDD2, TRDD3, TRIM60P10Y, ELOCP4, IGHD3OR15-3A, IGHD3OR15-3B, KRTAP5-14P, ELOCP13, TSPY21P, TUBA3E, PDCL2P1, YWHAEP2, ZNF556, TSPY16P, MTND3P3, IGHD2OR15-2A, IGHD2OR15-2B, ANKRD33, HIPK4, ELOCP9, CDY8P, AHSA2P, MTND3P20, TAF5, GNE,
CCDC110, APOOP3, GTF2IP5, HMGB4, DYNLRB2, CCDC30, DLGAP5P1, IGKV2D-36, ACSM6, MTND6P15, TEX38, NLRP3, PSMC1P4, ANKRD45, ELOCP10, ELOCP34, PLSCR1, SKA2P1, ABITRAMP1, CRIPTOP1, SLC25A24, HSF2, USP9YP24, BRK1P2, GK2,
RNFT1P3, VDAC3P1, OR6K4P, MED15P5, IGHVII-67-1, PIK3R1, TGIF2LX, IQUB, NKAPL, UBE2V1P7, ELOCP17, ZMYND12, CAND1, ZNF607, CYCSP43, RBMY2UP, SLC7A4, SLC9B1P2, CCER1, PCOTH, USP9Y, MTND6P2, VN1R64P, TSACC, FABP5P13

Transcription factor: TGIF2LY (TGFB induced factor homeobox 2 like Y-linked)
